Structure: hemal arch
Species: Danio rerio
Database: Alliance of Genome Resources curated wild-type expression
Description: Hemal arches extend ventrally from the centra of caudal and transitional vertebrae to enclose the caudal artery and vein. In cyprinids, the hemal arch forms directly in membrane bone.
Identifier: ZFA:0000519
Synonyms: haemal arch; ventral arcocentrum
Parent terms: is a endochondral bone; part of caudal vertebra
Child terms with annotated genes: hemal spine (2)
Aspect: zebrafish anatomy

Genes expressed here (3):
- col2a1a (collagen, type II, alpha 1a): (Larval:Days 14-20, RNA in situ) PMID:17948314; (Larval:Days 7-13, RNA in situ) PMID:17948314
- mir214a (microRNA 214a): (Adult, RNA in situ) PMID:29487295
- nkx3-2 (NK3 homeobox 2): (Larval:Days 14-20, RNA in situ) PMID:17948314

Further genes annotated to more specific terms (1):
- sox9a (SRY-box transcription factor 9a)
